Organism: Homo sapiens
Source: Harmonizome dataset ChEA Transcription Factor Binding Site Profiles
Set type: transcription factor binding site profile
Association: gene-transcription factor binding site profile associations from low-throughput or high-throughput transcription factor functional studies
Measurement: association by data aggregation

Genes (554):
AASDH, ABTB2, ACD, ADAMTS16, ADAMTSL1, ADD3, ADRA1A, ADRA2A, ALKBH1, ALOXE3, AMIGO2, ANKHD1, ANKRD1, ANKRD13C-DT, ANO8, APOBEC3G, ARID1B, ARMCX5, ARPC5, ARSD, ARX, ASCL2, ASIC4, ATAD2, ATP6V1D,
ATP6V1G1, AUH, B3GALT4, BAG5, BAMBI, BDH1, BHLHE22, BLCAP, BMI1, BMP7, BRINP3, BUB1B, BUB3, C1QA, C1R, C7orf33, CA2, CA4, CABLES1, CACNA1G, CACNA2D1, CAPZA2, CAVIN1, CAVIN3, CBX8,
CBY1, CCDC180, CCDC6, CCL2, CCN2, CD82, CD99L2, CDC123, CDC14B, CDC50A, CDC7, CDH1, CDK14, CDK17, CDX1, CDX2, CDYL, CERKL, CHRNA1, CHST5, CLEC3A, CLEC7A, CNTNAP3, COA8, COL12A1,
COMMD3, COMMD7, CPB1, CPS1, CPT1A, CRIPTO, CSAD, CSMD3, CUZD1, CYP26B1, CYYR1, DACH1, DBR1, DDX31, DHDDS, DHRS3, DKK1, DLL1, DLX1, DLX2, DLX4, DLX5, DMRT1, DNAJC9, DPPA4,
DPYSL2, DPYSL3, DSC3, DTNA, DUSP12, DUSP6, EFL1, EIF1AY, EIF2S1, ELAVL2, EN1, EN2, ENKD1, ENPP2, ENTPD1, EOMES, EPHA1, EPHA4, ESX1, ETV3, EVX1, EXOC3L2, EXOSC9, FAM180A, FBXW11,
FERD3L, FEZ1, FEZF2, FGF1, FGF2, FGF20, FGF3, FGFR1, FGFR2, FICD, FLI1, FLJ45832, FLJ46347, FOXA2, FOXB1, FOXC1, FOXD3, FOXJ1, FOXO1, FRAT2, FTLP3, FUS, FZD10, GABRA5, GABRG3,
GABRR2, GAD2, GADD45G, GALNT3, GALNT8, GAP43, GAS1, GATA4, GATA6, GBX2, GCNT2, GFRA1, GJA1, GLDC, GLI3, GNG10, GOLGA6A, GPC3, GPS1, GRAMD2B, GRAP2, GRHL2, GRID2, GSC, GSX1,
GSX2, GTF3C4, GTPBP1, GTPBP3, GUCY2F, H1-3, H1-5, H2AC17, H2AC20, H2AC21, H2AJ, H2BC10, H2BC15, H2BC17, H2BC21, H2BC6, H2BC7, H3C11, H3C12, H3C4, H3C8, H4C12, H4C13, H4C14, H4C16,
H4C5, H4C6, HAND1, HAND2, HAS2, HBG1, HBG2, HESX1, HHEX, HMCN1, HMG20A, HMGB2, HOXA13, HOXA3, HOXA4, HOXA6, HOXA7, HOXA9, HOXB1, HOXB3, HOXB4, HOXB5, HOXB6, HOXC12, HOXC4,
HOXD11, HSCB, HSP90AA1, HTR2C, ICMT, ID2, IER5L, IFI16, IFIH1, IKZF3, IL1RAPL1, IL2RG, INF2, INHA, INSM1, IQCN, IRX2, IRX2-DT, ISL1, ISL2, ITIH6, JADE1, JARID2, JPT1, JUND,
JUP, KANK1, KAT6A, KATNBL1, KCNH5, KCNMB4, KCNN2, KCNN3, KDM3A, KDR, KIAA1143, KIF15, KIFBP, KITLG, KLF5, KLF7, KLHL14, KLHL4, KLHL5, KLRA1P, KRTAP19-6, KRTAP3-1, LAMA4, LARGE1, LBP,
LBX1, LEF1, LEFTY2, LGALS13, LGI1, LHPP, LHX1, LHX2, LHX5, LINC01011, LINGO1, LONRF3, LRAT, LRFN3, LRRC2, LRRN1, LRRTM3, LY96, MAB21L1, MAD1L1, MAGED2, MAN2C1, MAP3K3, MCC, ME3,
MED12, MEIS1, MEIS2, MGC39545, MKRN1, MKX, MLLT10, MMP16, MMP2, MRO, MRPL13, MRPS16, MSC, MTBP, MTM1, MYEF2, MYF5, NAALAD2, NANOG, NCBP1, NCOA1, NEBL, NEFL, NEFM, NELL1,
NEUROG1, NEUROG2, NFE2L3, NFIA, NFIX, NKX2-1, NKX2-2, NKX2-3, NKX2-5, NKX6-1, NOS1AP, NPAS3, NPLOC4, NPSR1, NR2E1, NR2F1, NR2F2, NR4A2, NR4A3, NR6A1, NRN1, NT5E, NUCKS1, NUDT5, NUP155,
OBI1, OGA, OLFM2, OLFML2A, OLFML3, OLIG3, ONECUT1, ONECUT2, OR2M2, OR52A5, OR5AR1, ORC1, OSR1, OSR2, OTP, OTX1, PAG1, PAK1, PARD3, PARG, PAX2, PAX6, PAX7, PBDC1, PBOV1,
PCLAF, PDCL, PDE10A, PDX1, PEX13, PHF21A, PHF8, PHGDH, PIP5K1C, PIPOX, PLA2G4A, PLAA, PLPP1, PNISR, POLR3G, POU2F3, POU3F2, POU3F4, POU5F1, PPP1R17, PPP2R1B, PPP2R3A, PRAC1, PRDM13, PRDM14,
PREX2, PRKRIP1, PRLHR, PROX1, PRPF31, PRPS1, PSMA3, PTF1A, PTHLH, PTPN2, RAB5A, RAD51C, RAD54B, RASGRF2, RBBP5, RBM22, RDH10, REST, RFTN2, RFX4, RGL1, RHD, RIC8B, RIF1, RNF24,
ROR1, RORB, RPL32, RPS18, RPS3A, SALL1, SEMA3A, SESN3, SET, SFR1, SFRP1, SFRP2, SFXN1, SGMS1, SHC3, SHROOM3, SIM1, SIX1, SIX6, SKA2, SKIL, SLC24A2, SLC24A3, SLC30A1, SLC44A1,
SLC4A1AP, SLC60A2, SLIRP, SMARCAD1, SMG5, SMIM3, SNRPN, SNX5, SORBS1, SOX17, SOX2, SOX5, SP8, SPAG6, SPAG9, SPIC, SPRED1, SRRM4, SRSF4, SSBP2, SSTR1, ST6GAL2, ST8SIA4, STAT3, STEAP2,
STMN2, SULF1, SULT1C2, SUPT7L, SYNPR, TAF12, TAL1, TALDO1, TBC1D22B, TBL1XR1, TBX20, TBX3, TBX5, TCF12, TCF20, TCF21, TCF3, TCF4, TDRD5, TEX14, TFAP2C, TFAP2D, TFPT, TGIF2, THBS2,
TIMM23, TJP3, TLE3, TLX1, TMEM217, TNC, TNRC6A, TOP2A, TRA2A, TRIM22, TRIM24, TRIM5, TRIP4, TRPS1, TSC22D1, TSTD2, TXN2, UBE2D3, UBR5, UFM1, UNQ9370, URM1, USP44, USP7, VPS52,
VTI1A, WDFY3, WDR20, WDR36, WDR49, WEE1, WT1, WT1-AS, XAGE2, XCL1, YAF2, ZDHHC6, ZEB2, ZFHX3, ZFP36L1, ZHX2, ZIC1, ZIC2, ZIC3, ZIC4, ZIC5, ZKSCAN5, ZMPSTE24, ZNF394, ZNF569,
ZNF570, ZNF582, ZNF79, ZPBP2

Set: POU5F1-16153702-HESC-human
Study: PMID:16153702
